YEATS domain containing
Homo sapiens, HGNC gene groups

The YEATS family are named after the genes first found to share this domain: 'YNK7', `ENL', `AF-9', and `TFIIF small subunit'. All these proteins are thought to have a transcription stimulatory activity.

Identifier: HGNC group 1283

Members (4):
- YEATS4 (YEATS domain containing 4)
- YEATS2 (YEATS domain containing 2)
- MLLT1 (MLLT1 super elongation complex subunit)
- MLLT3 (MLLT3 super elongation complex subunit)
